Graham Little-Piccardi-Lassueur syndrome ORPHA:505
Homo sapiens, Enrichr library Orphanet Augmented 2021

Set type: genes associated with a disease
Resource: http://www.orphadata.org/

Genes (101):
AIF1, ALOX5, ALOX5AP, AOAH, APBB1IP, ARHGAP30, ARHGAP9, BIN2, C1QA, CCL4, CCR1, CCR5, CD300A, CD48, CD52, CD53, CD74, CD84, CD86, CIITA, CSF1R, CSF2RB, CTSS, CYBB, CYTH4,
CYTIP, DOK2, EVI2B, FCER1G, FCGR2B, FCGR2C, FCGR3A, FGD2, FGL2, FGR, GIMAP4, GIMAP5, GIMAP6, GIMAP8, GPR183, GPR65, HAVCR2, HCK, HCLS1, HLA-DRA, IGHM, IGKC, IKZF1, IL10RA, IL16,
IRAG2, IRF8, ITGAL, ITGAM, ITGAX, ITGB2, JAML, LAIR1, LAPTM5, LCP2, LGALS9, LILRB1, LILRB2, LILRB4, LSP1, LY86, LYZ, MNDA, MPEG1, MS4A14, MS4A4A, MS4A6A, MS4A7, NAPSB, NCF1,
NCF1B, NCF1C, NCF4, NCKAP1L, PARVG, PIK3R5, PIK3R6, PLEK, PTPRC, RASAL3, RGS1, RNASE6, SAMSN1, SASH3, SLA, SLAMF1, SNX20, SPI1, TAGAP, TASL, TLR1, TLR7, TMEM273, TYROBP, VNN2,
WDFY4
